# gga-miR-7482-3p

Organism: Gallus gallus
Source: miRDB v6.0
Method: targets predicted by MirTarget, scored from 50 to 100; a score above 80 is most likely real

Predicted targets, score 80 to 90 (178):
SHISA5, GAB3, TBCK, BIK, ARPC2, TMEM80, GANC, YIPF5, INSYN2B, ATAD2, MCU, PREX1, BRD3, LGR4, LYSMD2, ARL14, ETNK1, IPCEF1, RAP2A, SMYD3, GTF2F2, SORL1, ELK4, RAB35, MXD4,
TRABD, DLG1, ZFYVE21, LMOD3, DTWD2, FAM171B, TOLLIP, EML5, HIP1R, CCDC28A, PAQR3, MPZL2, SCFD2, TFIP11, ARHGEF18, RAPGEF1, UBFD1, CDCP1, TMEM168, KAZN, TFAP2B, UBAP1, SBNO1, HHAT, CTBS,
ZCCHC10, UNC119, DPM1, MTR, PLA2G6, MYORG, ZMAT2, UBXN2A, CRKL, SMURF1, UBASH3B, KCNA6, EPYC, SOWAHC, KAT14, PLEKHB2, AP3M1, CYBC1, SREK1IP1, MAPK8, MEF2A, ACOX1, SIPA1L2, PCMT1, GUCY1A2,
G3BP1, JAM3, ADA, PAIP2B, CHN2, MTRF1L, SEMA5A, SPATS2L, METAP1, LGI2, TMEM255A, DENR, GPSM1, SEMA5B, PHAX, CASC4, TSHZ2, TUBGCP4, CCDC13, PSD3, ISM2, CD80, ARMC2, SCARI82, TJP1,
SYNGAP1, LRRC40, RHOU, SYT14, ARL1, ATXN2, GGT5, PIP5K1C, UBE4B, AUH, C17orf75, UBE3C, EHD4, SVIP, ABTB1, GATAD2A, LPIN2, TRIM23, SDF2L1, LOC419250, ALDH1A2, WDR37, ABCG1, INO80D, ACAD9,
ZBTB46, AHCY, APBB2, MAP3K9, SUCLG2, VSTM2A, ANGEL1, DCAF12L2, FRMD1, TMEM184C, VASH1, GRIA1, ANKMY2, RAB12, RNF150, ITGA6, MLXIP, MAN1A1, OSBPL5, LARP7, EPHA4, KIF5C, DKK2, CA8, TTLL7,
CALCOCO2, SERPINH1, PXDN, PTPN2, CNKSR2, RERG, GNA13, MTUS1, ATP23, PFKFB2, BST1, ETF1, ERCC8, ITPRIP, MATCAP2, MAML1, CENPU, RCBTB2, SMNDC1, DIPK1C, TMEM45A, SUGT1, EIF5B, GABBR2, GOLIM4,
IKZF3, PPP1R13B, TSLIG3A

Predicted targets, score 90 to 100 (86):
- ADPRHL2 (ADP-ribosylhydrolase like 2)
- ARHGAP17 (Rho GTPase activating protein 17)
- ASAP2 (ArfGAP with SH3 domain, ankyrin repeat and PH domain 2)
- ASH1L (ASH1 like histone lysine methyltransferase)
- BAZ1B (bromodomain adjacent to zinc finger domain 1B)
- BEND4 (BEN domain containing 4)
- BTBD3 (BTB domain containing 3)
- BTRC (beta-transducin repeat containing E3 ubiquitin protein ligase)
- CD200R1B (CD200 receptor 1B)
- CDK12 (cyclin dependent kinase 12)
- CDK6 (cyclin dependent kinase 6)
- CEP128 (centrosomal protein 128)
- CFAP90 (cilia and flagella associated protein 90)
- CHDH (choline dehydrogenase)
- CHST3 (carbohydrate sulfotransferase 3)
- CNOT2 (CCR4-NOT transcription complex subunit 2)
- COLGALT2 (collagen beta(1-O)galactosyltransferase 2)
- CPD (carboxypeptidase D)
- CPEB4 (cytoplasmic polyadenylation element binding protein 4)
- DCUN1D4 (defective in cullin neddylation 1 domain containing 4)
- DOCK5 (dedicator of cytokinesis 5)
- DST (dystonin)
- EGLN1 (egl-9 family hypoxia inducible factor 1)
- EIF2B3 (eukaryotic translation initiation factor 2B subunit gamma)
- ETV1 (ETS variant 1)
- FAM76B (family with sequence similarity 76 member B)
- FBXO25 (F-box protein 25)
- FIGN (fidgetin, microtubule severing factor)
- FKBP14 (FK506 binding protein 14)
- FXR1 (FMR1 autosomal homolog 1)
- GABRB3 (gamma-aminobutyric acid type A receptor beta3 subunit)
- GAS7 (growth arrest specific 7)
- HACD2 (3-hydroxyacyl-CoA dehydratase 2)
- HEYL (hes related family bHLH transcription factor with YRPW motif like)
- IQCE (IQ motif containing E)
- JMY (junction mediating and regulatory protein, p53 cofactor)
- K123 (endonuclease domain containing 1)
- KANSL3 (KAT8 regulatory NSL complex subunit 3)
- KCNQ3 (potassium voltage-gated channel subfamily Q member 3)
- KHDC4 (KH domain containing 4, pre-mRNA splicing factor)
- KIF11 (kinesin family member 11)
- KIF21A (kinesin family member 21A)
- KIF2A (kinesin heavy chain member 2A)
- LDLRAP1 (low density lipoprotein receptor adaptor protein 1)
- LIN7C (lin-7 homolog C, crumbs cell polarity complex component)
- LOC100857659 (keratin, type I cytoskeletal 42-like)
- LPP (LIM domain containing preferred translocation partner in lipoma)
- LZTS1 (leucine zipper tumor suppressor 1)
- MARVELD2 (MARVEL domain containing 2)
- MASP1 (mannan binding lectin serine peptidase 1)
- METTL8 (methyltransferase like 8)
- MYLK3 (myosin light chain kinase 3)
- NANS (N-acetylneuraminate synthase)
- NAPG (NSF attachment protein gamma)
- NT5C2 (5'-nucleotidase, cytosolic II)
- PANK2 (pantothenate kinase 2)
- PICALM (phosphatidylinositol binding clathrin assembly protein)
- PLEKHM3 (pleckstrin homology domain containing M3)
- PPM1L (protein phosphatase, Mg2+/Mn2+ dependent 1L)
- PPP2R3A (protein phosphatase 2 regulatory subunit B''alpha)
- PPP4R3A (protein phosphatase 4 regulatory subunit 3A)
- PRELID3A (PRELI domain containing 3A)
- PRKCB (protein kinase C beta)
- PTCHD1 (patched domain containing 1)
- PTPRT (protein tyrosine phosphatase, receptor type T)
- RGS6 (regulator of G protein signaling 6)
- SCARF2 (scavenger receptor class F member 2)
- SKI (SKI proto-oncogene)
- SLC19A2 (solute carrier family 19 member 2)
- SLC1A1 (solute carrier family 1 member 1)
- SMPDL3A (sphingomyelin phosphodiesterase acid like 3A)
- SOCS4 (suppressor of cytokine signaling 4)
- STN1 (STN1, CST complex subunit)
- SULF1 (sulfatase 1)
- SYNE3 (spectrin repeat containing nuclear envelope family member)
- TM2D2 (TM2 domain containing 2)
- TPK1 (thiamin pyrophosphokinase 1)
- TRPC5 (transient receptor potential cation channel subfamily C member 5)
- TRPM1 (transient receptor potential cation channel subfamily M member 1)
- TUBGCP3 (tubulin gamma complex associated protein 3)
- UGCG (UDP-glucose ceramide glucosyltransferase)
- USP38 (ubiquitin specific peptidase 38)
- USP9 (ubiquitin specific peptidase 9)
- WDFY2 (WD repeat and FYVE domain containing 2)
- XKR6 (XK related 6)
- ZFAND6 (zinc finger AN1-type containing 6)

Transcript models since retired from RefSeq, score 80 or more (153):
XM_015279747, XM_015291599, XM_015293331, XM_004935339, XM_015284396, XM_015287841, XM_015280746, XM_015279746, XM_015283860, XM_015275798, XM_015284974, XM_015279424, XM_015276578, XM_015278985, XM_015277594, XM_004940501, XM_015275687, XM_015296612, XM_015291438, XM_015289879, XM_015278983, XM_004940505, XM_015293332, XM_015278982, XM_015286169,
XM_015295788, XM_015288794, XM_015276814, XM_015296374, XM_015279802, XM_004937283, XM_015290549, XM_004934760, XM_004946986, XM_015292067, XM_015275800, XM_015283857, XM_015275457, XM_004935338, XM_015297322, XM_417344, XM_015275797, XM_004940502, XM_015284942, XM_015284110, XM_015284113, XM_015280734, XM_015295220, XM_015289642, XM_015296375,
XM_015279750, XM_015280742, XM_015296786, XM_015297961, XM_015284941, XM_015296785, XM_015287524, XM_015288644, XM_004937725, XM_015288712, XM_004940500, XM_015291439, XM_015279745, XM_015280967, XM_001235109, XM_015288805, XM_015284394, XM_004937731, XM_015279749, XM_015276428, XM_015296784, XM_415936, XM_015293756, XM_015279801, XM_015296607,
XM_015276816, XM_015284938, XM_015280738, XM_015275362, XM_015279751, XM_015277329, XM_015299763, XM_015284909, XM_015288813, XM_004946990, XM_015285520, XM_015279748, XM_015284975, XM_015286648, XM_004935236, XM_004946993, XM_015283854, XM_015288799, XM_015278976, XM_423809, XM_015284116, XM_015279744, XM_015280966, XM_015278981, XM_015284939,
XM_004945256, XM_015284397, XM_015278667, XM_015293465, XM_015288721, XM_015287395, XM_015276421, XM_015283859, XM_015291435, XM_015300041, XM_015277444, XM_015296783, XM_015293043, XM_015283534, XM_015288711, XM_015287398, XM_015279752, XM_004934761, XM_015296610, XM_015299730, XM_015289693, XM_015278979, XM_015288288, XM_015277328, XM_015283527,
XM_004935235, XM_015294376, XM_015277519, XM_015278977, XM_004937284, XM_015286890, XM_015284398, XM_015291440, XM_004937722, XM_015286672, XM_015296788, XM_015275686, XM_004940510, XM_004940506, XM_015283526, XM_015285516, XM_004944816, XM_015295215, XM_015292919, XM_015284111, XM_015298349, XM_015291436, XM_004937723, XM_015284940, XM_015284937,
XM_015275832, XM_015279742, XM_004935234
